Pax6 (paired box 6)
Mus musculus, ChIP-Atlas target genes

Method: ChIP-seq peaks within 1 kb of the transcription start site, averaged over public experiments; at most 1,000 genes are listed

Genes ranked by mean peak score (1000):
Wipi2, Percc1, Chchd5, Cherp, Bcl2l13, Blvra, Trir, Tcaf1, Mark3, Tead1, Mbd3, Hnrnpa2b1, Cbx3, Tmem167b, Kcne2, Ttpal, Amd2, Amd1, Rex1bd, Cse1l, Fbxo7, Slc26a2, Pxt1, Nckap5l, Adra2a,
Mcts2, Rps28, Ndufa7, Dido1, Tcea1, Senp1, Xrcc1, Plekhf1, Rita1, Ddx54, Cbll1, Pinlyp, Tpm4, Prr14l, Ppp6c, Zfp511, Tubgcp2, Top1mt, Ube2n, Ric8a, Bet1l, Tspan7, Srcap, Sfi1, Tyw5,
Maip1, Dhx16, Zbtb47, Ube2i, Harbi1, Atg13, Zdhhc21, Nek7, Gpr19, Nupr2, Clcn3, Sec23ip, Zfyve16, Zfp87, Eif4g3, Rwdd1, Tfb2m, Larp4b, Cyb5r1, Cnst, Tle4, Zfp12, Ergic2, Mgst3, Denr,
Lyrm2, Zfp397, Cstf2t, Hjurp, A730008H23Rik, Pfkm, Zc3h6, Fpgs, Stk38l, Srsf7, Sgf29, Zfp408, Sp1, Zfp473, Vrk3, Coa4, Kcne1, Coq3, Oasl1, Zranb2, Eif4h, Pnma8a, Zbtb45, Dstyk, Pde1c,
Tti2, Prxl2c, Abhd17a, Zfp51, Mga, Spsb4, Reep2, Polg, Tbc1d30, Ccdc9b, Cabp1, Kdm3a, Arl6ip1, Rpl7, Ssbp1, Ubxn2b, Trmo, Nbeal1, Slc38a10, Poldip3, Mrps14, Ier5l, Mob1b, Slc9a1, H2-Q9,
H2-Q7, Trpm7, Ttc32, Timm13, Stk25, Brox, Aida, Foxp2, Leprotl1, Ube2f, Rpl3, Ndn, Alyref2, Mapk14, Foxp4, Hsp90aa1, Rdm1, Neu3, Mlx, Taf13, Clp1, Pot1a, H3f3b, Cacybp, Slc3a2,
Urgcp, H4c14, Gabpb1, Slc35a1, Polr2a, Slc25a10, Psph, Cct6a, Nabp1, Asmt, Cox5b, Eprs1, Slbp, Dgke, Sgk1, Lnpep, Bmpr2, Rimbp3, Btg2, Alms1, Znfx1, Calm1, Wdr91, Pou2f1, Map2k7,
Mdn1, Gtf3c6, Clcc1, Polr3b, Hspa5, Tmem178b, Mphosph9, Mtrfr, Atp6v1h, Cdk12, Tmcc1, Kctd5, Zfp119a, Gtf2b, Gadd45b, Lbh, Cfap97, Trmt10c, Arid5a, Med21, Ndufa5, Asb15, H4c3, Cfap298, Nop58,
Tbc1d13, Nubp1, Prdx1, Zfp160, Stk11ip, Sdc4, Gga1, Csrnp2, Mtf2, Nudt12, Alad, Scrt1, Actb, B2m, Spg11, Nudt18, Dmap1, Ppil3, Nif3l1, Zfpl1, Cdca5, Jpt1, Vgf, Pofut2, H3f3a,
Mbd1, Cald1, Rad23b, Zbtb37, Rab33b, Gabpb2, Actr3, Luc7l2, Slc38a2, Prkab2, Ddx18, Errfi1, Rhot2, Dnajb4, Ddx5, Cep95, Tmem209, Ssmem1, Zfp668, Zfp146, Zc3hc1, Ubb, Calm2, Snx18, Aktip,
Emc4, Mterf1a, Rps6kc1, Tob2, Zfp119b, Ccdc88a, H4c11, H4f16, Tuba1b, Tnfrsf21, Metap1, Pdia3, Catsper2, 9430038I01Rik, Akr1b1, Rps15a, Strn, Mrpl30, Mitd1, Eif1ad, Banf1, Atad1, Rplp0, Phlda1, Ccni,
2010109A12Rik, Dynlt2a2, Dynlt2a3, Tuba4a, Carmil1, Ulbp1, Dscc1, Macroh2a1, Ptma, Tssk6, Ndufa13, Traf3ip2, Fus, H3c6, Retsat, Ivd, Elmod3, Maea, Wwp1, Efna1, Topors, Tzmp1, H2bc14, Smc6, Gen1,
Zfp398, Agk, Fnbp4, Psmd5, Tpk1, Nucleolin, Uspl1, Mrpl15, Tfcp2, Traf7, Zfp959, Ddx59, Hbegf, Ppp1r11, Fubp1, Als2, Dynll1, Slc16a10, Ndufa8, Morn5, Ermardl2, B230219D22Rik, Sh3bp4, Tubg1, Retreg3,
Mynn, Lypla1, Ska2, Prr11, Dnaja1, Calu, Lactb2, Hip1, Eapp, Rgl2, Zc3h8, Pcnx4, Gcg, Phf14, Coxfa4, Adrm1, Cep41, Zfp281, Mterf1b, Dbi, 3110009E18Rik, Taf1c, Lmbrd1, Eif4e2, Ier5,
Stpg2, Rplp2, Mak16, Hsp90ab1, Osbpl3, Dgat1, Hipk1, Btbd10, Sap30bp, Recql5, Hilpda, Tsn, Nfkbiz, Sf3b1, Ccnt1, Tmem186, Pmm2, Ino80, Srsf2, Mfsd11, Mcm3, Glul, Kctd18, Pcna, Khk,
Slc25a4, Pabpc1, Map3k2, Calr, Trim28, Cops8, Asph, Ercc5, Mef2a, Atp5mc3, Tubb4b, Ndufs7, Wdr76, Sephs2, Mfap1a, Tcte3, Flvcr1, Xpnpep3, St13, Mat2a, Rbm39, Dnaja2, Ddx56, Chrac1, Smarcal1,
Zc3h12a, Naxd, Hsd17b7, Bcat1, Gipc1, Tank, Nuf2, Gdap1, Fam53c, Rsrc2, Kntc1, Rps20, Pms1, Ormdl1, Gpatch8, Dnajb1, Jmjd7, Tpd52l2, Rpl22l1, Pcmtd1, Plk2, Zfp568, Tuba1a, Tex30, Med23,
Rdh10, Rraga, Ubxn4, Fam110b, Hdlbp, H2-L, H2-D1, Slc1a5, Atad2, Rcl1, Rps7, Ube2t, Rsrp1, Utp15, Slc16a1, Ankra2, Rpl10a, Capn10, Tnpo3, Mrps33, Them4, Btg1, Nbr1, Brca1, Zfp869,
Cdpf1, Ensa, Trmt2a, Ranbp1, Snip1, Dnali1, D2hgdh, H4c18, Smg5, Gadd45a, Wtap, Tram1, Ndufs1, Mrpl28, Eef1b2, Amacr, Vps33a, Tor1b, Rpl5, Glo1, Chac1, Ctsf, Arid1a, Exosc3, Clk1,
Wdr89, Pnpla6, Ankle2, Mcl1, Narf, Isy1, Ccz1, Sde2, Kdsr, Terf1, Riok2, Son, Sigmar1, Palb2, Gart, Dctn5, Tnrc6c, Hint3, Mrpl49, Fau, Ints6, Zfp120, P4ha1, Yipf2, Timm29,
Mad2l1bp, Gng8, Chchd2, Zwint, Srgap2, Fam72a, Ermardl1, Zfp1006, Rpia, Acp2, Ccnyl1, Atp5me, Polr1has, Polr1h, H2-Q8, H2-Q6, Ifrd1, Dgat2, Aacs, Rpl37a, Spdye4b, Sdhaf4, Rbak, Supt5, Slc33a1,
Zswim3, Utp14b, Acsl3, Acot8, Ncaph, Immt, Asb1, Klf7, Tomm5, Rps19, Rnaset2b, Rnaset2a, Mpzl1, Mad2l1, Prmt7, Asnsd1, Asdurf, Slc2a8, Gdpgp1, Cib1, Eloc, Por, Vegfa, Mylip, Ccng2,
Timmdc1, Septin2, Slc20a1, Rbm14, Gm21992, Snrpb, Sod2, Ctsl, Rps9, Mrps21, Zbtb40, Cdc5l, Hnrnpa1, Cbx5, Cpsf1, Nbn, Mtbp, Mrpl13, Rtel1, Nsfl1c, Fkbp1a, Ube2d3, Ppid, Hspa9, Eif3j2,
Eif3j1, Mast2, Styxl1, Mdh2, Tubgcp5, Poc5, Zfat, Pnp, Idh1, Dhx9, Pdlim7, Zfp382, Cyp20a1, Znhit1, Plod3, Dynlt2b, Ppp2r5a, Ybey, Sub1, Mcm3ap, Ncoa7, Zfand5, Btrc, Tsen15, Tmem65,
Vamp4, Larp4, Rpl9, Lias, Grb2, Top3b, Nupr1, Fktn, Dcun1d5, Pikfyve, Rrs1, Ift70a1, Osbpl6, Ing3, Srsf3, Mtmr9, Cks2, Zfp963, Zfp53, Grcc10, Prpf3, BC003965, Hif1a, Urm1, Rsph3a,
Hexim2, Caml, Nvl, Zfp775, Tuba1c, Taf4, Slc37a4, Tsg101, Mfsd8, Dars1, Ambra1, Rnf40, Cfap119, H2ax, Incenp, Ahctf1, Tmem138, Oaz1, Myo1b, Cyb561a3, Rnpc3, Degs1, Rab23, Vars2, Tctn1,
Ist1, Tmem183a, Apbb1, Psmc3, Snupn, Snd1, Luc7l, Ranbp2, Samd14, Arrdc2, Ankrd26, P2rx4, Opn3, Cenpu, Adck2, Mms22l, Dennd11, Rasgrf2, Nudcd3, Slc35b4, Rps3a1, Ndufs3, Kbtbd4, Dennd6b, Cox14,
Rb1cc1, Rnf34, Orc5, Mknk2, Arl4c, Chid1, Thumpd3, Dstn, Sdhc, Mpz, Hnrnph1, Nprl3, Exosc9, C2cd5, Ap1g1, Rgl1, Arpc5, Ubr5, Mllt11, Ermard, Cdc42se1, Zfp213, Vamp1, Mios, Telo2,
Setdb1, Gpn3, Fam216a, Tsga10, Lgals1, Emc7, Rpl30, Rgs2, Gorasp2, Mblac1, Itfg2, H3c15, H3c14, Atf4, Smim30, Eif4g2, Serinc3, Myl12b, Fech, Setd5, Puf60, H2ac19, H2ac18, Spty2d1, Nrf1,
Ifrd2, Slc39a10, Prpf38b, H2bc18, Slc27a4, Rpl12, Lrsam1, Lmna, Mrps18c, Helq, Cstf3, Tmem9b, Sec61a2, H1f4, Naa35, Khsrp, Lipt2, Gmps, Nsmf, B4galt3, Mapk9, Malsu1, Gpr137, Bad, Dnajc27,
Rbm33, Simc1, Tssc4, Pyurf, Creld2, Alg12, Tmem175, Rpl37, Myh9, Gak, Ubc, Fam227b, Dtwd1, Zfp422, Pkdcc, Rps29, Pithd1, Mfap1b, Glcci1, Aaas, Snrnp200, Nans, 1810024B03Rik, Mtif2, Zfp955b,
Ccdc62, Tmem106b, Aasdh, Cpd, Ccdc107, Rpap1, Map2k2, Tmem68, Tgs1, Rdh14, Btbd8, Sppl2a, Dusp6, Eps15l1, Nucb2, Avl9, Tcta, Rhoa, Esyt1, Zbtb9, Ufc1, Pkd1, Espl1, Ing1, Clasp1,
Tsnax, Acly, Taf5, Paip2b, Myl12a, Zfp7, Polr1b, Retreg2, Pcyt1a, Cnppd1, Crebbp, Wdr45b, Gmeb2, Ttc9c, Hnrnpul2, Ercc6l2, Lyplal1, Epc1, Zfp943, Zfp942, Rhbdd1, Polr3k, Nudcd1, Eny2, Alg14,
Paxip1, Hdhd5, H4c4, Kbtbd2, Cltb, Zfp955a, Stmp1, Tra2a, Atg16l1, Sphk2, Rpl18, Srsf5, Mrpl12, H4c8, Tmem126a, Txndc9, Tbc1d7, Rps12, Kif21a, Eif5b, Insig1, Pigk, Nol7, Nanp, Cdc42,
Pkm, H2bc21, H2ac21, H2ac20, Gls, Selenot, Id1, Dimt1, Rtn3, Lca5, Rpe, Usp53, Ndufa10, Wdr77, Atp5pb, Med17, Pgrmc2, Get4, Eml6, Cutc, Cox15, Kpnb1, Syt7, Ptcd2, Mrps27,
Man1b1, Cited2, Mysm1, Cfap20, Mettl9, Klhl20, Nat10, Dynlrb1, Herc2, Lrif1, Cul7, Rpl31, Anln, Matcap2, Ints10, Abhd4, Zfp944, Zfp758, Scd2, Rpl21, Eci1, Sema4c, Cers5, Tmem64, Phaf1,
H3c13, Gnai3, Lhfpl7, Iba57, Ptpn2, Stat2, Ier2, Gar1, Abhd2, Vcpip1, Tpp2, Mrps25, Ccs, Ccdc87, Acot9, Rab3c, Mff, Yeats4, Tmem131, Rnd3, Trp53inp1, Gtf3c2, Trp53inp2, Hspa8, Anapc5,
Gtse1, Bcl2l11, Rnf10, Gps2, Dhx8, Trmt1l, Swt1, Prrg2, Nosip, Baiap2, Sgip1, Rnd1, Rcor1, H3c7, Rabif, Snx5, Rpl23, Pacc1, Mgme1, A130010J15Rik, Ppp1r15a, Plekha4, Ints13, Fgfr1op2, Fdxr,
Atf2, Anapc11, Alyref, Mmaa, Pole4, Otulinl, Cyld, Ift56, Pdss1, Cotl1, Trp53rka, Parp1, Stxbp4, Rrm1, Ddit4, Cox11, Rexo4, Dgcr2, Zc3h10, Laptm4a, Ilf2, Zfp428, Wdr36, Pik3r3, Saxo6,
Acadm, Zfp346, Klhdc10, Cln6, Uros, Trib1, Bccip, Smim8, Psmf1, Hnrnpc, Cd47, Zfp41, Josd1, Ints8, Hes6, Atf6b, H2bc6, Snai1, Ddit3, Cdk11b, Bicd1, Actr3b, Dusp10, Ccnt2, 1700056E22Rik
